Set: PMC4271727-dddt-8-2555.pdf-7-TNK2 TNK2
Species: Homo sapiens
Database: Enrichr library Rummagene kinases
Study: PMC4271727
Set type: gene sets mined from supplementary tables of open-access papers
Resource: https://rummagene.com/

Genes (11):
- LCN2 (lipocalin 2)
- HSP90AA4P (heat shock protein 90 alpha family class A member 4, pseudogene)
- EPHA2 (EPH receptor A2)
- HSP90AA1 (heat shock protein 90 alpha family class A member 1)
- S100A9 (S100 calcium binding protein A9)
- AKT2 (AKT serine/threonine kinase 2)
- NQO1 (NAD(P)H quinone dehydrogenase 1)
- PAK5 (p21 (RAC1) activated kinase 5)
- CASP7 (caspase 7)
- NTRK2 (neurotrophic receptor tyrosine kinase 2)
- NNT (nicotinamide nucleotide transhydrogenase)
